Organism: Mus musculus
Source: Gene Ontology annotations
Aspect: biological process
Evidence codes: IDA direct assay; IEA electronic annotation; IMP mutant phenotype; ISO sequence orthology; ISS sequence or structural similarity

Genes annotated directly (5):
- Slc38a5 (solute carrier family 38, member 5): involved in, IDA PMID:16249471; IDA PMID:18689705; ISO; IEA
- Slc38a1 (solute carrier family 38, member 1): involved in, IMP PMID:32668809; ISS; ISO; IEA
- Slc38a3 (solute carrier family 38, member 3): involved in, IDA PMID:18689705; ISS; ISO; IEA
- Slc38a2 (solute carrier family 38, member 2): involved in, ISS; ISO; IEA
- Slc1a5 (solute carrier family 1 (neutral amino acid transporter), member 5): involved in, ISO

GO term: L-glutamine import across plasma membrane
The directed movement of L-glutamine from outside of a cell, across the plasma membrane and into the cytosol.
Identifier: GO:1903803
Synonyms: L-glutamine import into cell; L-glutamine uptake
Parent terms: is a L-glutamine transport; is a amino acid import across plasma membrane; is a L-alpha-amino acid transmembrane transport
